metal ion sequestering activity
Mus musculus, Gene Ontology annotations

Binding to a metal ion to prevent it from interacting with other partners or to inhibit its localization to the area of the cell or complex where it is active.

Identifier: GO:0140487
Parent terms: is a molecular sequestering activity
Child terms with annotated genes: calcium ion sequestering activity (3); iron ion sequestering activity (2); zinc ion sequestering activity (2)
Aspect: molecular function
Evidence codes: IEA electronic annotation; ISO sequence orthology

Genes annotated directly (1):
- Myt1l (myelin transcription factor 1-like): enables, ISO; IEA

Further genes annotated to more specific terms (7):
Casq2 Hrc S100a7a Naglu Lcn2 Casq1 Slc39a4
